# DNA-binding transcription activator activity, RNA polymerase II-specific (GO:0001228) (part 1 of 2)

Organism: Homo sapiens
Source: miEAA, GO Annotations indirect mature

microRNAs (2240):
hsa-let-7a-2-3p, hsa-let-7a-3p, hsa-let-7a-5p, hsa-let-7b-3p, hsa-let-7b-5p, hsa-let-7c-3p, hsa-let-7c-5p, hsa-let-7d-5p, hsa-let-7e-5p, hsa-let-7f-1-3p, hsa-let-7f-2-3p, hsa-let-7f-5p, hsa-let-7g-3p, hsa-let-7g-5p, hsa-let-7i-5p, hsa-miR-1-3p, hsa-miR-1-5p, hsa-miR-100-3p, hsa-miR-100-5p, hsa-miR-101-3p, hsa-miR-101-5p, hsa-miR-103a-2-5p, hsa-miR-103a-3p, hsa-miR-103b, hsa-miR-105-5p,
hsa-miR-106a-3p, hsa-miR-106a-5p, hsa-miR-106b-3p, hsa-miR-106b-5p, hsa-miR-107, hsa-miR-10a-3p, hsa-miR-10a-5p, hsa-miR-10b-5p, hsa-miR-1178-3p, hsa-miR-1178-5p, hsa-miR-1179, hsa-miR-1180-5p, hsa-miR-1181, hsa-miR-1182, hsa-miR-1183, hsa-miR-1184, hsa-miR-1185-1-3p, hsa-miR-1185-2-3p, hsa-miR-1185-5p, hsa-miR-1193, hsa-miR-1197, hsa-miR-1199-5p, hsa-miR-1200, hsa-miR-1202, hsa-miR-1203,
hsa-miR-1205, hsa-miR-1206, hsa-miR-1207-5p, hsa-miR-1208, hsa-miR-122-3p, hsa-miR-122-5p, hsa-miR-1224-3p, hsa-miR-1224-5p, hsa-miR-1225-3p, hsa-miR-1225-5p, hsa-miR-1226-3p, hsa-miR-1226-5p, hsa-miR-1227-3p, hsa-miR-1227-5p, hsa-miR-1228-3p, hsa-miR-1229-3p, hsa-miR-1229-5p, hsa-miR-122b-3p, hsa-miR-1231, hsa-miR-1233-3p, hsa-miR-1233-5p, hsa-miR-1234-3p, hsa-miR-1236-3p, hsa-miR-1237-3p, hsa-miR-1237-5p,
hsa-miR-1238-3p, hsa-miR-1238-5p, hsa-miR-124-3p, hsa-miR-124-5p, hsa-miR-1245a, hsa-miR-1245b-3p, hsa-miR-1246, hsa-miR-1247-3p, hsa-miR-1247-5p, hsa-miR-1248, hsa-miR-1249-5p, hsa-miR-1250-3p, hsa-miR-1251-3p, hsa-miR-1251-5p, hsa-miR-1252-3p, hsa-miR-1252-5p, hsa-miR-1253, hsa-miR-1255a, hsa-miR-1255b-2-3p, hsa-miR-1255b-5p, hsa-miR-1257, hsa-miR-1258, hsa-miR-125a-3p, hsa-miR-125a-5p, hsa-miR-125b-1-3p,
hsa-miR-125b-5p, hsa-miR-126-3p, hsa-miR-126-5p, hsa-miR-1260a, hsa-miR-1260b, hsa-miR-1261, hsa-miR-1262, hsa-miR-1263, hsa-miR-1264, hsa-miR-1266-3p, hsa-miR-1267, hsa-miR-1268a, hsa-miR-1268b, hsa-miR-1269a, hsa-miR-1269b, hsa-miR-127-5p, hsa-miR-1270, hsa-miR-1271-3p, hsa-miR-1271-5p, hsa-miR-1273c, hsa-miR-1273h-3p, hsa-miR-1273h-5p, hsa-miR-1275, hsa-miR-1276, hsa-miR-1277-5p,
hsa-miR-1279, hsa-miR-128-1-5p, hsa-miR-128-2-5p, hsa-miR-128-3p, hsa-miR-1281, hsa-miR-1282, hsa-miR-1283, hsa-miR-1285-3p, hsa-miR-1286, hsa-miR-1287-3p, hsa-miR-1287-5p, hsa-miR-1288-3p, hsa-miR-1288-5p, hsa-miR-1289, hsa-miR-129-1-3p, hsa-miR-129-2-3p, hsa-miR-129-5p, hsa-miR-1290, hsa-miR-1291, hsa-miR-1292-3p, hsa-miR-1292-5p, hsa-miR-1293, hsa-miR-1294, hsa-miR-1295b-3p, hsa-miR-1295b-5p,
hsa-miR-1296-3p, hsa-miR-1297, hsa-miR-1299, hsa-miR-1301-3p, hsa-miR-1302, hsa-miR-1303, hsa-miR-1304-3p, hsa-miR-1304-5p, hsa-miR-1305, hsa-miR-1306-5p, hsa-miR-1307-3p, hsa-miR-130a-3p, hsa-miR-130a-5p, hsa-miR-130b-3p, hsa-miR-130b-5p, hsa-miR-132-3p, hsa-miR-132-5p, hsa-miR-1321, hsa-miR-1322, hsa-miR-1323, hsa-miR-1324, hsa-miR-133a-3p, hsa-miR-133a-5p, hsa-miR-133b, hsa-miR-134-3p,
hsa-miR-134-5p, hsa-miR-1343-3p, hsa-miR-1343-5p, hsa-miR-135a-3p, hsa-miR-135a-5p, hsa-miR-135b-3p, hsa-miR-135b-5p, hsa-miR-136-3p, hsa-miR-136-5p, hsa-miR-137-3p, hsa-miR-138-1-3p, hsa-miR-138-2-3p, hsa-miR-138-5p, hsa-miR-139-3p, hsa-miR-139-5p, hsa-miR-140-3p, hsa-miR-140-5p, hsa-miR-141-3p, hsa-miR-141-5p, hsa-miR-142-3p, hsa-miR-142-5p, hsa-miR-143-3p, hsa-miR-143-5p, hsa-miR-144-3p, hsa-miR-144-5p,
hsa-miR-145-3p, hsa-miR-145-5p, hsa-miR-1468-3p, hsa-miR-1468-5p, hsa-miR-146a-3p, hsa-miR-146a-5p, hsa-miR-146b-3p, hsa-miR-146b-5p, hsa-miR-1470, hsa-miR-147a, hsa-miR-147b-3p, hsa-miR-148a-3p, hsa-miR-148a-5p, hsa-miR-148b-3p, hsa-miR-148b-5p, hsa-miR-149-3p, hsa-miR-149-5p, hsa-miR-150-3p, hsa-miR-150-5p, hsa-miR-151a-3p, hsa-miR-151a-5p, hsa-miR-152-3p, hsa-miR-152-5p, hsa-miR-153-3p, hsa-miR-153-5p,
hsa-miR-1537-5p, hsa-miR-1538, hsa-miR-1539, hsa-miR-154-5p, hsa-miR-155-3p, hsa-miR-155-5p, hsa-miR-1587, hsa-miR-15a-3p, hsa-miR-15a-5p, hsa-miR-15b-3p, hsa-miR-15b-5p, hsa-miR-16-1-3p, hsa-miR-16-2-3p, hsa-miR-16-5p, hsa-miR-17-3p, hsa-miR-17-5p, hsa-miR-181a-2-3p, hsa-miR-181a-5p, hsa-miR-181b-2-3p, hsa-miR-181b-3p, hsa-miR-181b-5p, hsa-miR-181c-5p, hsa-miR-181d-3p, hsa-miR-181d-5p, hsa-miR-182-3p,
hsa-miR-182-5p, hsa-miR-1825, hsa-miR-1827, hsa-miR-183-3p, hsa-miR-183-5p, hsa-miR-184, hsa-miR-185-3p, hsa-miR-185-5p, hsa-miR-186-3p, hsa-miR-186-5p, hsa-miR-187-5p, hsa-miR-188-3p, hsa-miR-188-5p, hsa-miR-18a-3p, hsa-miR-18a-5p, hsa-miR-18b-5p, hsa-miR-1908-3p, hsa-miR-1908-5p, hsa-miR-1909-3p, hsa-miR-1909-5p, hsa-miR-190a-3p, hsa-miR-190a-5p, hsa-miR-190b-5p, hsa-miR-191-5p, hsa-miR-1910-3p,
hsa-miR-1910-5p, hsa-miR-1912-3p, hsa-miR-1913, hsa-miR-1914-3p, hsa-miR-1914-5p, hsa-miR-1915-3p, hsa-miR-1915-5p, hsa-miR-192-3p, hsa-miR-192-5p, hsa-miR-193a-3p, hsa-miR-193a-5p, hsa-miR-193b-3p, hsa-miR-193b-5p, hsa-miR-194-3p, hsa-miR-194-5p, hsa-miR-195-3p, hsa-miR-195-5p, hsa-miR-196a-3p, hsa-miR-196a-5p, hsa-miR-196b-3p, hsa-miR-196b-5p, hsa-miR-197-3p, hsa-miR-197-5p, hsa-miR-1972, hsa-miR-1976,
hsa-miR-198, hsa-miR-199a-3p, hsa-miR-199a-5p, hsa-miR-199b-3p, hsa-miR-199b-5p, hsa-miR-19a-3p, hsa-miR-19a-5p, hsa-miR-19b-1-5p, hsa-miR-19b-2-5p, hsa-miR-19b-3p, hsa-miR-200a-3p, hsa-miR-200a-5p, hsa-miR-200b-3p, hsa-miR-200b-5p, hsa-miR-200c-3p, hsa-miR-200c-5p, hsa-miR-202-3p, hsa-miR-202-5p, hsa-miR-203a-3p, hsa-miR-203a-5p, hsa-miR-203b-3p, hsa-miR-203b-5p, hsa-miR-204-3p, hsa-miR-204-5p, hsa-miR-205-3p,
hsa-miR-205-5p, hsa-miR-2052, hsa-miR-2053, hsa-miR-2054, hsa-miR-206, hsa-miR-208a-3p, hsa-miR-208a-5p, hsa-miR-208b-3p, hsa-miR-208b-5p, hsa-miR-20a-3p, hsa-miR-20a-5p, hsa-miR-20b-3p, hsa-miR-20b-5p, hsa-miR-21-3p, hsa-miR-21-5p, hsa-miR-210-3p, hsa-miR-210-5p, hsa-miR-211-5p, hsa-miR-2110, hsa-miR-2113, hsa-miR-2114-3p, hsa-miR-2115-3p, hsa-miR-2115-5p, hsa-miR-2116-3p, hsa-miR-2117,
hsa-miR-212-3p, hsa-miR-214-3p, hsa-miR-214-5p, hsa-miR-215-3p, hsa-miR-215-5p, hsa-miR-216a-3p, hsa-miR-216a-5p, hsa-miR-216b-3p, hsa-miR-216b-5p, hsa-miR-217-5p, hsa-miR-218-2-3p, hsa-miR-218-5p, hsa-miR-219a-1-3p, hsa-miR-219a-2-3p, hsa-miR-219a-5p, hsa-miR-219b-3p, hsa-miR-22-3p, hsa-miR-22-5p, hsa-miR-221-3p, hsa-miR-221-5p, hsa-miR-222-3p, hsa-miR-222-5p, hsa-miR-223-3p, hsa-miR-223-5p, hsa-miR-224-3p,
hsa-miR-224-5p, hsa-miR-2276-3p, hsa-miR-2276-5p, hsa-miR-2277-5p, hsa-miR-2278, hsa-miR-2355-3p, hsa-miR-2355-5p, hsa-miR-2392, hsa-miR-23a-3p, hsa-miR-23a-5p, hsa-miR-23b-3p, hsa-miR-23b-5p, hsa-miR-23c, hsa-miR-24-1-5p, hsa-miR-24-3p, hsa-miR-2467-3p, hsa-miR-2467-5p, hsa-miR-25-3p, hsa-miR-25-5p, hsa-miR-2681-5p, hsa-miR-2682-3p, hsa-miR-2682-5p, hsa-miR-26a-1-3p, hsa-miR-26a-2-3p, hsa-miR-26a-5p,
hsa-miR-26b-3p, hsa-miR-26b-5p, hsa-miR-27a-3p, hsa-miR-27a-5p, hsa-miR-27b-3p, hsa-miR-27b-5p, hsa-miR-28-3p, hsa-miR-28-5p, hsa-miR-2861, hsa-miR-296-3p, hsa-miR-296-5p, hsa-miR-297, hsa-miR-298, hsa-miR-299-3p, hsa-miR-299-5p, hsa-miR-29a-3p, hsa-miR-29a-5p, hsa-miR-29b-1-5p, hsa-miR-29b-2-5p, hsa-miR-29b-3p, hsa-miR-29c-3p, hsa-miR-300, hsa-miR-301a-3p, hsa-miR-301a-5p, hsa-miR-301b-3p,
hsa-miR-301b-5p, hsa-miR-302a-3p, hsa-miR-302a-5p, hsa-miR-302b-3p, hsa-miR-302b-5p, hsa-miR-302c-3p, hsa-miR-302c-5p, hsa-miR-302d-3p, hsa-miR-302d-5p, hsa-miR-302e, hsa-miR-302f, hsa-miR-3064-3p, hsa-miR-3064-5p, hsa-miR-3065-3p, hsa-miR-3065-5p, hsa-miR-3074-3p, hsa-miR-3074-5p, hsa-miR-30a-3p, hsa-miR-30a-5p, hsa-miR-30b-3p, hsa-miR-30b-5p, hsa-miR-30c-1-3p, hsa-miR-30c-2-3p, hsa-miR-30c-5p, hsa-miR-30d-3p,
hsa-miR-30d-5p, hsa-miR-30e-3p, hsa-miR-30e-5p, hsa-miR-31-3p, hsa-miR-31-5p, hsa-miR-3117-3p, hsa-miR-3117-5p, hsa-miR-3118, hsa-miR-3119, hsa-miR-3120-3p, hsa-miR-3120-5p, hsa-miR-3121-3p, hsa-miR-3121-5p, hsa-miR-3122, hsa-miR-3123, hsa-miR-3124-3p, hsa-miR-3125, hsa-miR-3126-5p, hsa-miR-3127-3p, hsa-miR-3127-5p, hsa-miR-3128, hsa-miR-3129-3p, hsa-miR-3129-5p, hsa-miR-3130-3p, hsa-miR-3130-5p,
hsa-miR-3131, hsa-miR-3132, hsa-miR-3133, hsa-miR-3134, hsa-miR-3135a, hsa-miR-3135b, hsa-miR-3136-3p, hsa-miR-3136-5p, hsa-miR-3137, hsa-miR-3138, hsa-miR-3139, hsa-miR-3140-3p, hsa-miR-3140-5p, hsa-miR-3141, hsa-miR-3143, hsa-miR-3144-3p, hsa-miR-3144-5p, hsa-miR-3145-3p, hsa-miR-3145-5p, hsa-miR-3147, hsa-miR-3148, hsa-miR-3149, hsa-miR-3150a-3p, hsa-miR-3150a-5p, hsa-miR-3150b-3p,
hsa-miR-3150b-5p, hsa-miR-3151-3p, hsa-miR-3151-5p, hsa-miR-3152-3p, hsa-miR-3153, hsa-miR-3154, hsa-miR-3155a, hsa-miR-3155b, hsa-miR-3156-3p, hsa-miR-3156-5p, hsa-miR-3157-3p, hsa-miR-3157-5p, hsa-miR-3158-3p, hsa-miR-3158-5p, hsa-miR-3159, hsa-miR-3160-3p, hsa-miR-3160-5p, hsa-miR-3161, hsa-miR-3162-3p, hsa-miR-3162-5p, hsa-miR-3163, hsa-miR-3164, hsa-miR-3165, hsa-miR-3166, hsa-miR-3168,
hsa-miR-3170, hsa-miR-3171, hsa-miR-3173-3p, hsa-miR-3173-5p, hsa-miR-3174, hsa-miR-3175, hsa-miR-3176, hsa-miR-3177-3p, hsa-miR-3177-5p, hsa-miR-3178, hsa-miR-3179, hsa-miR-3180, hsa-miR-3180-3p, hsa-miR-3180-5p, hsa-miR-3181, hsa-miR-3182, hsa-miR-3183, hsa-miR-3184-3p, hsa-miR-3184-5p, hsa-miR-3185, hsa-miR-3187-3p, hsa-miR-3187-5p, hsa-miR-3188, hsa-miR-3189-5p, hsa-miR-3190-3p,
hsa-miR-3190-5p, hsa-miR-3191-3p, hsa-miR-3191-5p, hsa-miR-3192-3p, hsa-miR-3192-5p, hsa-miR-3194-3p, hsa-miR-3195, hsa-miR-3196, hsa-miR-3197, hsa-miR-3198, hsa-miR-3199, hsa-miR-32-3p, hsa-miR-32-5p, hsa-miR-3200-3p, hsa-miR-3200-5p, hsa-miR-3201, hsa-miR-3202, hsa-miR-320a-3p, hsa-miR-320b, hsa-miR-320c, hsa-miR-320d, hsa-miR-320e, hsa-miR-323a-3p, hsa-miR-323b-3p, hsa-miR-323b-5p,
hsa-miR-324-3p, hsa-miR-324-5p, hsa-miR-326, hsa-miR-328-5p, hsa-miR-329-3p, hsa-miR-329-5p, hsa-miR-330-3p, hsa-miR-330-5p, hsa-miR-331-3p, hsa-miR-331-5p, hsa-miR-335-3p, hsa-miR-335-5p, hsa-miR-337-3p, hsa-miR-337-5p, hsa-miR-338-3p, hsa-miR-338-5p, hsa-miR-339-3p, hsa-miR-339-5p, hsa-miR-33a-3p, hsa-miR-33a-5p, hsa-miR-33b-3p, hsa-miR-33b-5p, hsa-miR-340-3p, hsa-miR-340-5p, hsa-miR-342-3p,
hsa-miR-342-5p, hsa-miR-345-3p, hsa-miR-345-5p, hsa-miR-346, hsa-miR-34a-3p, hsa-miR-34a-5p, hsa-miR-34b-3p, hsa-miR-34b-5p, hsa-miR-34c-3p, hsa-miR-34c-5p, hsa-miR-3529-3p, hsa-miR-3529-5p, hsa-miR-3605-5p, hsa-miR-3606-3p, hsa-miR-3609, hsa-miR-361-3p, hsa-miR-361-5p, hsa-miR-3611, hsa-miR-3612, hsa-miR-3613-3p, hsa-miR-3613-5p, hsa-miR-3614-3p, hsa-miR-3614-5p, hsa-miR-3616-3p, hsa-miR-3616-5p,
hsa-miR-3617-3p, hsa-miR-3617-5p, hsa-miR-3618, hsa-miR-3619-3p, hsa-miR-3619-5p, hsa-miR-362-3p, hsa-miR-362-5p, hsa-miR-3620-3p, hsa-miR-3620-5p, hsa-miR-3621, hsa-miR-3622a-3p, hsa-miR-3622a-5p, hsa-miR-3622b-3p, hsa-miR-3622b-5p, hsa-miR-363-3p, hsa-miR-363-5p, hsa-miR-3646, hsa-miR-3648, hsa-miR-3650, hsa-miR-3651, hsa-miR-3652, hsa-miR-3655, hsa-miR-3657, hsa-miR-3658, hsa-miR-365a-3p,
hsa-miR-365a-5p, hsa-miR-365b-3p, hsa-miR-365b-5p, hsa-miR-3661, hsa-miR-3662, hsa-miR-3664-3p, hsa-miR-3664-5p, hsa-miR-3665, hsa-miR-3666, hsa-miR-3667-3p, hsa-miR-3667-5p, hsa-miR-3668, hsa-miR-367-3p, hsa-miR-367-5p, hsa-miR-3671, hsa-miR-3672, hsa-miR-3674, hsa-miR-3675-3p, hsa-miR-3678-3p, hsa-miR-3679-3p, hsa-miR-3679-5p, hsa-miR-3680-3p, hsa-miR-3681-3p, hsa-miR-3681-5p, hsa-miR-3683,
hsa-miR-3685, hsa-miR-3686, hsa-miR-3688-3p, hsa-miR-3688-5p, hsa-miR-3689a-3p, hsa-miR-3689b-3p, hsa-miR-3689c, hsa-miR-3689d, hsa-miR-369-3p, hsa-miR-369-5p, hsa-miR-3690, hsa-miR-3691-3p, hsa-miR-3692-3p, hsa-miR-3692-5p, hsa-miR-370-3p, hsa-miR-3714, hsa-miR-371a-3p, hsa-miR-371a-5p, hsa-miR-371b-3p, hsa-miR-371b-5p, hsa-miR-372-3p, hsa-miR-372-5p, hsa-miR-373-3p, hsa-miR-373-5p, hsa-miR-374a-3p,
hsa-miR-374a-5p, hsa-miR-374b-3p, hsa-miR-374b-5p, hsa-miR-374c-3p, hsa-miR-374c-5p, hsa-miR-375-3p, hsa-miR-376a-2-5p, hsa-miR-376a-3p, hsa-miR-376a-5p, hsa-miR-376b-3p, hsa-miR-376b-5p, hsa-miR-376c-3p, hsa-miR-376c-5p, hsa-miR-377-3p, hsa-miR-377-5p, hsa-miR-378a-3p, hsa-miR-378a-5p, hsa-miR-378b, hsa-miR-378c, hsa-miR-378d, hsa-miR-378e, hsa-miR-378f, hsa-miR-378g, hsa-miR-378h, hsa-miR-378i,
hsa-miR-378j, hsa-miR-379-3p, hsa-miR-379-5p, hsa-miR-380-3p, hsa-miR-380-5p, hsa-miR-381-3p, hsa-miR-382-3p, hsa-miR-382-5p, hsa-miR-383-3p, hsa-miR-383-5p, hsa-miR-384, hsa-miR-3908, hsa-miR-3909, hsa-miR-3910, hsa-miR-3911, hsa-miR-3912-3p, hsa-miR-3912-5p, hsa-miR-3913-3p, hsa-miR-3913-5p, hsa-miR-3915, hsa-miR-3916, hsa-miR-3918, hsa-miR-3919, hsa-miR-3920, hsa-miR-3921,
hsa-miR-3922-3p, hsa-miR-3922-5p, hsa-miR-3923, hsa-miR-3924, hsa-miR-3925-3p, hsa-miR-3925-5p, hsa-miR-3926, hsa-miR-3927-3p, hsa-miR-3927-5p, hsa-miR-3928-3p, hsa-miR-3928-5p, hsa-miR-3929, hsa-miR-3934-3p, hsa-miR-3934-5p, hsa-miR-3935, hsa-miR-3936, hsa-miR-3937, hsa-miR-3939, hsa-miR-3940-3p, hsa-miR-3940-5p, hsa-miR-3941, hsa-miR-3942-3p, hsa-miR-3942-5p, hsa-miR-3943, hsa-miR-3944-5p,
hsa-miR-3960, hsa-miR-3972, hsa-miR-3973, hsa-miR-3975, hsa-miR-3976, hsa-miR-3977, hsa-miR-3978, hsa-miR-409-3p, hsa-miR-410-3p, hsa-miR-410-5p, hsa-miR-411-3p, hsa-miR-411-5p, hsa-miR-412-3p, hsa-miR-421, hsa-miR-422a, hsa-miR-423-3p, hsa-miR-423-5p, hsa-miR-424-5p, hsa-miR-425-3p, hsa-miR-425-5p, hsa-miR-4251, hsa-miR-4252, hsa-miR-4254, hsa-miR-4256, hsa-miR-4257,
hsa-miR-4259, hsa-miR-4261, hsa-miR-4262, hsa-miR-4263, hsa-miR-4264, hsa-miR-4266, hsa-miR-4267, hsa-miR-4268, hsa-miR-4269, hsa-miR-4270, hsa-miR-4271, hsa-miR-4272, hsa-miR-4273, hsa-miR-4274, hsa-miR-4275, hsa-miR-4276, hsa-miR-4277, hsa-miR-4278, hsa-miR-4279, hsa-miR-4280, hsa-miR-4281, hsa-miR-4282, hsa-miR-4283, hsa-miR-4284, hsa-miR-4286,
hsa-miR-4287, hsa-miR-4288, hsa-miR-4289, hsa-miR-429, hsa-miR-4290, hsa-miR-4291, hsa-miR-4292, hsa-miR-4293, hsa-miR-4294, hsa-miR-4295, hsa-miR-4297, hsa-miR-4298, hsa-miR-4300, hsa-miR-4301, hsa-miR-4302, hsa-miR-4303, hsa-miR-4305, hsa-miR-4306, hsa-miR-4307, hsa-miR-4308, hsa-miR-4309, hsa-miR-431-5p, hsa-miR-4310, hsa-miR-4311, hsa-miR-4312,
hsa-miR-4313, hsa-miR-4314, hsa-miR-4315, hsa-miR-4316, hsa-miR-4318, hsa-miR-4319, hsa-miR-432-3p, hsa-miR-432-5p, hsa-miR-4320, hsa-miR-4324, hsa-miR-4325, hsa-miR-4326, hsa-miR-4327, hsa-miR-4328, hsa-miR-4329, hsa-miR-433-3p, hsa-miR-4330, hsa-miR-4418, hsa-miR-4420, hsa-miR-4421, hsa-miR-4422, hsa-miR-4423-3p, hsa-miR-4423-5p, hsa-miR-4425, hsa-miR-4426,
hsa-miR-4427, hsa-miR-4428, hsa-miR-4429, hsa-miR-4430, hsa-miR-4432, hsa-miR-4433a-3p, hsa-miR-4433a-5p, hsa-miR-4433b-3p, hsa-miR-4433b-5p, hsa-miR-4434, hsa-miR-4435, hsa-miR-4436a, hsa-miR-4436b-3p, hsa-miR-4436b-5p, hsa-miR-4437, hsa-miR-4438, hsa-miR-4439, hsa-miR-4441, hsa-miR-4443, hsa-miR-4445-3p, hsa-miR-4445-5p, hsa-miR-4446-3p, hsa-miR-4446-5p, hsa-miR-4447, hsa-miR-4448,
hsa-miR-4450, hsa-miR-4451, hsa-miR-4452, hsa-miR-4453, hsa-miR-4455, hsa-miR-4456, hsa-miR-4457, hsa-miR-4458, hsa-miR-4460, hsa-miR-4463, hsa-miR-4464, hsa-miR-4465, hsa-miR-4466, hsa-miR-4467, hsa-miR-4468, hsa-miR-4469, hsa-miR-4470, hsa-miR-4471, hsa-miR-4472, hsa-miR-4474-3p, hsa-miR-4475, hsa-miR-4476, hsa-miR-4477a, hsa-miR-4477b, hsa-miR-4478,
hsa-miR-4480, hsa-miR-4481, hsa-miR-4482-3p, hsa-miR-4482-5p, hsa-miR-4483, hsa-miR-4484, hsa-miR-4485-5p, hsa-miR-4486, hsa-miR-4487, hsa-miR-4488, hsa-miR-4490, hsa-miR-4491, hsa-miR-4492, hsa-miR-4493, hsa-miR-4494, hsa-miR-4495, hsa-miR-4496, hsa-miR-4497, hsa-miR-4498, hsa-miR-4499, hsa-miR-449a, hsa-miR-449b-3p, hsa-miR-449b-5p, hsa-miR-449c-5p, hsa-miR-4500,
hsa-miR-4501, hsa-miR-4502, hsa-miR-4503, hsa-miR-4504, hsa-miR-4505, hsa-miR-4506, hsa-miR-4507, hsa-miR-4509, hsa-miR-450a-1-3p, hsa-miR-450a-2-3p, hsa-miR-450b-3p, hsa-miR-450b-5p, hsa-miR-4510, hsa-miR-4512, hsa-miR-4513, hsa-miR-4514, hsa-miR-4515, hsa-miR-4516, hsa-miR-4517, hsa-miR-4519, hsa-miR-451a, hsa-miR-451b, hsa-miR-452-3p, hsa-miR-452-5p, hsa-miR-4520-2-3p,
hsa-miR-4520-3p, hsa-miR-4521, hsa-miR-4522, hsa-miR-4524a-3p, hsa-miR-4524a-5p, hsa-miR-4524b-3p, hsa-miR-4524b-5p, hsa-miR-4525, hsa-miR-4527, hsa-miR-4528, hsa-miR-4529-3p, hsa-miR-4529-5p, hsa-miR-4530, hsa-miR-4531, hsa-miR-4533, hsa-miR-4534, hsa-miR-4535, hsa-miR-4536-5p, hsa-miR-4537, hsa-miR-4538, hsa-miR-454-3p, hsa-miR-454-5p, hsa-miR-4540, hsa-miR-455-3p, hsa-miR-455-5p,
hsa-miR-4632-3p, hsa-miR-4632-5p, hsa-miR-4633-3p, hsa-miR-4633-5p, hsa-miR-4634, hsa-miR-4635, hsa-miR-4637, hsa-miR-4638-3p, hsa-miR-4638-5p, hsa-miR-4639-3p, hsa-miR-4639-5p, hsa-miR-4640-3p, hsa-miR-4640-5p, hsa-miR-4642, hsa-miR-4643, hsa-miR-4644, hsa-miR-4645-3p, hsa-miR-4645-5p, hsa-miR-4646-3p, hsa-miR-4646-5p, hsa-miR-4647, hsa-miR-4648, hsa-miR-4649-3p, hsa-miR-4649-5p, hsa-miR-4650-3p,
hsa-miR-4650-5p, hsa-miR-4651, hsa-miR-4652-3p, hsa-miR-4652-5p, hsa-miR-4653-3p, hsa-miR-4653-5p, hsa-miR-4654, hsa-miR-4655-5p, hsa-miR-4656, hsa-miR-4657, hsa-miR-4658, hsa-miR-4659a-3p, hsa-miR-4659a-5p, hsa-miR-4659b-3p, hsa-miR-4659b-5p, hsa-miR-466, hsa-miR-4662a-3p, hsa-miR-4662a-5p, hsa-miR-4662b, hsa-miR-4663, hsa-miR-4664-5p, hsa-miR-4665-3p, hsa-miR-4665-5p, hsa-miR-4666a-3p, hsa-miR-4666a-5p,
hsa-miR-4666b, hsa-miR-4667-3p, hsa-miR-4667-5p, hsa-miR-4668-3p, hsa-miR-4668-5p, hsa-miR-4669, hsa-miR-4670-3p, hsa-miR-4670-5p, hsa-miR-4671-3p, hsa-miR-4671-5p, hsa-miR-4672, hsa-miR-4673, hsa-miR-4675, hsa-miR-4676-5p, hsa-miR-4677-3p, hsa-miR-4677-5p, hsa-miR-4678, hsa-miR-4679, hsa-miR-4680-3p, hsa-miR-4680-5p, hsa-miR-4681, hsa-miR-4682, hsa-miR-4683, hsa-miR-4684-3p, hsa-miR-4684-5p,
hsa-miR-4685-3p, hsa-miR-4685-5p, hsa-miR-4686, hsa-miR-4687-5p, hsa-miR-4688, hsa-miR-4689, hsa-miR-4690-3p, hsa-miR-4690-5p, hsa-miR-4691-3p, hsa-miR-4691-5p, hsa-miR-4692, hsa-miR-4693-3p, hsa-miR-4693-5p, hsa-miR-4694-3p, hsa-miR-4694-5p, hsa-miR-4695-3p, hsa-miR-4695-5p, hsa-miR-4696, hsa-miR-4697-3p, hsa-miR-4697-5p, hsa-miR-4698, hsa-miR-4699-3p, hsa-miR-4699-5p, hsa-miR-4700-5p, hsa-miR-4701-3p,
hsa-miR-4701-5p, hsa-miR-4703-3p, hsa-miR-4703-5p, hsa-miR-4704-3p, hsa-miR-4704-5p, hsa-miR-4706, hsa-miR-4707-3p, hsa-miR-4708-3p, hsa-miR-4708-5p, hsa-miR-4709-3p, hsa-miR-4709-5p, hsa-miR-4710, hsa-miR-4711-3p, hsa-miR-4712-3p, hsa-miR-4712-5p, hsa-miR-4713-5p, hsa-miR-4714-3p, hsa-miR-4714-5p, hsa-miR-4715-3p, hsa-miR-4716-3p, hsa-miR-4716-5p, hsa-miR-4717-3p, hsa-miR-4717-5p, hsa-miR-4718, hsa-miR-4719,
hsa-miR-4720-3p, hsa-miR-4720-5p, hsa-miR-4721, hsa-miR-4722-3p, hsa-miR-4722-5p, hsa-miR-4723-3p, hsa-miR-4723-5p, hsa-miR-4724-3p, hsa-miR-4724-5p, hsa-miR-4725-3p, hsa-miR-4726-3p, hsa-miR-4726-5p, hsa-miR-4727-3p, hsa-miR-4727-5p, hsa-miR-4728-3p, hsa-miR-4728-5p, hsa-miR-4729, hsa-miR-4730, hsa-miR-4731-3p, hsa-miR-4731-5p, hsa-miR-4732-3p, hsa-miR-4732-5p, hsa-miR-4733-3p, hsa-miR-4733-5p, hsa-miR-4735-3p
